# IPRONIAZID

Organism: Homo sapiens
Source: Probes & Drugs

Targets (6):
- HPGD (15-hydroxyprostaglandin dehydrogenase): biochemical pActivity 4.6
- LMNA (lamin A/C): biochemical pActivity 8.3
- MAOA (monoamine oxidase A): inhibitor; biochemical pActivity 5.18; cellular pActivity 5.5
- MAOB (monoamine oxidase B): inhibitor; biochemical pActivity 5.12; cellular pActivity 5.67
- PTGS1 (prostaglandin-endoperoxide synthase 1): biochemical pActivity 6.35
- PTGS2 (prostaglandin-endoperoxide synthase 2): biochemical pActivity 4.85
